microRNA set: regulation of establishment of planar polarity
Species: Homo sapiens
Database: miEAA, miRPathDB GO Biological process mature

microRNAs (8):
hsa-miR-221-3p, hsa-miR-31-5p, hsa-miR-324-5p, hsa-miR-331-3p, hsa-miR-487b-3p, hsa-miR-574-3p, hsa-miR-744-5p, hsa-miR-92a-3p
